neurodevelopmental disorder with microcephaly, ataxia, and seizures
Homo sapiens, Alliance of Genome Resources disease annotations

An autosomal recessive intellectual developmental disorder characterized by global developmental delay and early-onset seizures that has material basis in homozygous or compound heterozygous mutation in the SARS1 gene on chromosome 1p13.

Identifier: DOID:0070754
Synonyms: NEDMAS; SARS1-related condition; SARS1-related disorders
Parent terms: is a autosomal recessive intellectual developmental disorder; is a microcephaly
Evidence codes: IAGP association of genotype and phenotype

Associated genes (1):
- SARS1 (seryl-tRNA synthetase 1): implicated, IAGP
